# increased body size

Organism: Drosophila melanogaster
Source: FlyBase phenotype annotations (phenotypic class, or the anatomical structure affected)
Aspect: phenotypic class

Phenotype that is an increase in body size compared to identically raised wild-type controls.

Genes whose perturbation gives this phenotype (38):
- Akh (Adipokinetic hormone): Akh<1> (adult stage) PMID:25641265
- B4 (B4): B4<susi-1> PMID:15935772
- Blimp-1 (Blimp-1): Blimp-1<KG09531> (embryonic stage) PMID:26836303
- CG3511 (uncharacterized protein): CG3511<2> (larval stage, recessive) PMID:15744054; CG3511<1> (larval stage, recessive) PMID:15744054
- Csk (C-terminal Src kinase): Csk<j1D8> PMID:15254235
- DCP2 (Decapping protein 2): DCP2<tb> (P-stage) PMID:32591349
- Dis3l2 (Dis3 like 3'-5' exoribonuclease 2): Dis3l2<12> (adult stage) PMID:33370287
- dlg1 (discs large 1): dlg1<A40.2> (larval stage) PMID:34495684
- Fa2h (Fatty acid 2-hydroxylase): Fa2h<KO1> (P-stage, male) PMID:38359821
- fiz (fezzik): fiz<del> (adult stage) PMID:29324742; fiz<del> (larval stage) PMID:29324742
- gig (gigas): gig<192> (somatic clone) PMID:15545626
- hfp (half pint): hfp<EP3058> (larval stage, recessive) PMID:26074141; hfp<EP3058> (pupal stage, recessive) PMID:26074141; hfp<EP3058> (pupal stage, recessive) PMID:14993190; 1 more
- Ilp2 (Insulin-like peptide 2): Ilp2<hs.PR> (heat sensitive) PMID:24278035; Ilp2<UAS.cBa> PMID:18344986
- ImpL2 (Ecdysone-inducible gene L2): ImpL2<Def42> (pupal stage, conditional) PMID:35304878
- l(2)gl (lethal (2) giant larvae): l(2)gl<4> (larval stage, somatic clone) PMID:17947427
- lncRNA:Irar (Insulin receptor-associated lncRNA): lncRNA:Irar<EY09209> (larval stage, calorie restriction conditional) PMID:34923706
- Lsd-1 (Lipid storage droplet-1): Lsd1<2> PMID:21035762; Lsd1<1> PMID:21035762
- Mnt (Mnt): Mnt<2> PMID:16055719; Mnt<1> PMID:16055719
- nom (numerous disordered muscles): nom<557> (second instar larval stage) PMID:29187506
- Pex7 (Peroxin 7): Pex7<MI14471> (larval stage) PMID:30389805
- Pten (Phosphatase and tensin homolog): Pten<117> (somatic clone) PMID:12163412; Pten<117> (recessive, somatic clone) PMID:11171403; Pten<1> (recessive, somatic clone) PMID:12012234
- Ptth (Prothoracicotropic hormone): Ptth<120F2A> (pupal stage) PMID:29467242; Ptth<Delta> (pupal stage) PMID:29467242; Ptth<8K1J> (pupal stage) PMID:29467242
- Rab5 (Rab5): Rab5<2> (larval stage, somatic clone) PMID:17947427
- sav (salvador): sav<shrp-2> (somatic clone) PMID:12421711; sav<shrp-1> (somatic clone) PMID:12421711; sav<shrp-4> (somatic clone) PMID:12421711; 3 more
- scrib (scribble): scrib<673> (larval stage, somatic clone) PMID:17947427
- sd (scalloped): sd<Glu352Gln> (P-stage) PMID:35322151
- Sirt6 (Sirtuin 6): Sirt6<bck-L1> (larval stage) PMID:35233942; Sirt6<bck-L2> (adult stage) PMID:35233942; Sirt6<bck-L1> (adult stage) PMID:35233942
- Snr1 (Snf5-related 1): Snr1<E1> PMID:15454538
- sturkopf (sturkopf): sturkopf<35.7> (larval stage, nutrition conditional) PMID:30917324
- Syx7 (Syntaxin 7): Syx7<1> (larval stage, somatic clone) PMID:17947427
- TBC1d7 (TBC1 domain family member 7): TBC1d7<KO> (adult stage) PMID:29187524; TBC1d7<KO> (pupal stage) PMID:29187524
- tkd (thickoid): tkd<1>
- tn (thin): tn<ΔA> (pupal stage) PMID:32223900
- tor (torso): tor<unspecified> (recessive) PMID:19965758
- tRNA:iMet-CAT-1-3 (transfer RNA:initiator Methionine-CAT 1-3): tRNA:iMet-CAT-1-3<+tRa> (pupal stage) PMID:22228302
- TSG101 (Tumor susceptibility gene 101): TSG101<2> (larval stage, somatic clone) PMID:17947427; TSG101<2> (somatic clone, wandering third instar larval stage) PMID:16256744
- Vps25 (Vacuolar protein sorting 25): Vps25<A3> (larval stage, somatic clone) PMID:17947427; Vps25<A3> (larval stage, somatic clone) PMID:16256743
- wts (warts): wts<e26-1> (pupal stage) PMID:9988268; wts<e26-1> (larval stage) PMID:7743921

Identifier: FBcv:0000361
Synonyms: large body
Parent terms: is a abnormal body size; is a increased size
